Organism: Bos taurus
Source: Gene Ontology annotations
Aspect: biological process
Evidence codes: IEA electronic annotation

Genes annotated directly (1):
- TPR (translocated promoter region, nuclear basket protein): involved in, IEA

GO term: positive regulation of heterochromatin formation
Any process that activates or increases the frequency, rate or extent of heterochromatin formation.
Identifier: GO:0031453
Synonyms: positive regulation of heterochromatin assembly; up regulation of heterochromatin formation; up-regulation of heterochromatin formation; upregulation of heterochromatin formation
Parent terms: is a regulation of heterochromatin formation; is a positive regulation of cellular component biogenesis; is a positive regulation of heterochromatin organization
Regulates: positively regulates heterochromatin formation
